# phosphatidylserine-phosphatidylinositol-4-phosphate exchange activity

Organism: Sus scrofa
Source: Gene Ontology annotations
Aspect: molecular function
Evidence codes: IEA electronic annotation

Catalysis of the reaction: a 1,2-diacyl-sn-glycero-3-phospho-(1D-myo-inositol 4-phosphate)(out) + a 1,2-diacyl-sn-glycero-3-phospho-L-serine(in) = a 1,2-diacyl-sn-glycero-3-phospho-(1D-myo-inositol 4-phosphate)(in) + a 1,2-diacyl-sn-glycero-3-phospho-L-serine(out). This reaction results in the exchange of phosphatidylserine (PS) for phosphatidylinositol-4-phosphate (PI(4)P) between membranes.

Genes annotated directly: contributes to, IEA (4):
OSBPL10, OSBPL11, OSBPL5, OSBPL8

Identifier: GO:0160270
Parent terms: is a phosphatidylserine transfer activity; is a lipid exchange activity
